Organism: Homo sapiens
Source: miEAA, NPInter mature

microRNAs (44):
hsa-miR-557, hsa-miR-561-3p, hsa-miR-19a-3p, hsa-miR-99b-3p, hsa-miR-136-3p, hsa-miR-23b-3p, hsa-miR-2116-3p, hsa-miR-518a-3p, hsa-miR-26a-2-3p, hsa-miR-32-3p, hsa-miR-19b-1-5p, hsa-miR-625-3p, hsa-miR-450b-3p, hsa-miR-3121-3p, hsa-miR-26b-3p, hsa-miR-218-2-3p, hsa-miR-23a-3p, hsa-miR-106a-3p, hsa-miR-1264, hsa-miR-1297, hsa-miR-296-3p, hsa-miR-527, hsa-miR-548a-3p, hsa-miR-330-3p, hsa-miR-19b-2-5p,
hsa-miR-432-3p, hsa-miR-3065-3p, hsa-miR-129-2-3p, hsa-miR-34c-3p, hsa-miR-212-3p, hsa-miR-548p, hsa-miR-570-3p, hsa-miR-3185, hsa-miR-924, hsa-miR-424-3p, hsa-miR-622, hsa-miR-1284, hsa-miR-1197, hsa-miR-485-3p, hsa-miR-132-3p, hsa-miR-194-5p, hsa-miR-494-3p, hsa-miR-99a-3p, hsa-miR-507

microRNA set: SLBP
